Organism: Homo sapiens
Source: Harmonizome dataset GO Biological Process Annotations 2023
Set type: biological process
Association: gene-biological process associations from curated gene annotations
Measurement: association by literature curation

Genes (18):
LEP, FLCN, SOX13, SIX1, SIRT1, VSTM2A, INS, PIM1, HNRNPU, NAPEPLD, TFE3, METRNL, FTO, FNDC5, RREB1, ZBTB7B, BMP7, PTGS2

Gene list: regulation of brown fat cell differentiation
Any process that modulates the rate, frequency, or extent of brown fat cell differentiation. Brown fat cell differentiation is the process in which a relatively unspecialized cell acquires specialized features of a brown adipocyte, an animal connective tissue cell involved in adaptive thermogenesis. Brown adipocytes contain multiple small droplets of triglycerides and a high number of mitochondria. (Gene Ontology, GO_0090335)
Link: http://amigo.geneontology.org/amigo/term/GO_0090335
